cell body
Xenopus tropicalis, Gene Ontology annotations

The portion of a cell bearing surface projections such as axons, dendrites, cilia, or flagella that includes the nucleus, but excludes all cell projections.

Identifier: GO:0044297
Synonyms: cell soma
Parent terms: is a cellular anatomical structure
Child terms with annotated genes: neuronal cell body (104); cell body membrane (8)
Aspect: cellular component
Evidence codes: ISS sequence or structural similarity

Genes annotated directly (5):
- acta1 (actin, alpha 1, skeletal muscle): located in, ISS (part of mesenchymal stem cell)
- acta2 (actin alpha 2, smooth muscle): located in, ISS (part of mesenchymal stem cell)
- actc1 (actin, alpha, cardiac muscle 1): located in, ISS (part of mesenchymal stem cell)
- MGC75582 (MGC75582, possible similarity to act2): located in, ISS (part of mesenchymal stem cell)
- steep1 (STING1 ER exit protein 1): located in, ISS

Further genes annotated to more specific terms (104):
pde1c, LOC116408571, pi4k2a, LOC100144954, th2, sncb, ric3, myo1d, dhx36, sez6l2, snca, strn3, ermn, stau1, atp13a2, fmr1, map2, crmp1, rgs8, ncam2, kcnc1, brinp2, kcnc2, gigyf2, mdga1,
sez6, fchsd1, sorbs2, LOC100497714, adcyap1, ptprd, kcnd1, sez6l, rtn4r, cdk5r1, slc5a7, map1a, kcnk6, smn1, glra1, neurl1, pde1a, cacna1c, amigo1, LOC105946696, pde1b, slc12a2, srd5a2, LOC116408944, crh,
map1b, kcnb2, klhl14, sorcs2, atoh7, cobl, ncam1, scn1b, kcnk1, kcnn4, atoh1, cplx2, sncg, kcnn3, pnoc, elavl4, brinp1, brinp3, rtn4rl1, penk, fbxw8, slc6a2, elovl5, hsp90aa1, kcnd3,
nrsn1, mast1, klhl24, kcnb1, srd5a1, ubxn2a, cplx1, dbnl, strn, shtn1, kcna1, crh.2, rtn4rl2, napepld, mdga2, map1s, cadm2, kcnd2, kcnk7, rufy3, kcnn2, kcnc4, sell, LOC116408943, kndc1,
kcnn1, oprm1, LOC108645831, pdyn
